# AGBL3

Organism: Homo sapiens
Source: miEAA, miRTarBase mature

microRNAs (8):
- hsa-miR-122b-3p
- hsa-miR-1295b-3p
- hsa-miR-21-3p
- hsa-miR-186-5p
- hsa-miR-330-3p
- hsa-miR-4717-5p
- hsa-miR-5704
- hsa-miR-15a-3p
